# PMC6547541-13059 2019 1713 MOESM2 ESM.xlsx-Clo DN-Unnamed 59

Organism: Homo sapiens
Source: Enrichr library Rummagene signatures
Set type: gene sets mined from supplementary tables of open-access papers
Resource: https://rummagene.com/

Labelled down (12):
TCERG1, TRIB2, VARS2, USP42, ZNF710, ZNF384, SRCAP, ITPRID2, TBC1D13, TAF1D, ORC1, SP1

Study: PMC6547541
